TG(24:0/22:0/24:1(15Z))
Homo sapiens, Harmonizome dataset HMDB Metabolites of Enzymes

Link: http://www.hmdb.ca/metabolites/HMDB47133
Set type: metabolite
Association: protein-metabolite associations by manual literature curation
Measurement: association by literature curation

Genes (34):
- PNPLA4 (patatin like domain 4, phospholipase and triacylglycerol lipase)
- MOGAT3 (monoacylglycerol O-acyltransferase 3)
- PNLIPRP1 (pancreatic lipase related protein 1)
- LIPC (lipase C, hepatic type)
- CPT1B (carnitine palmitoyltransferase 1B)
- APOA4 (apolipoprotein A4)
- PNLIP (pancreatic lipase)
- MGLL (monoglyceride lipase)
- PNPLA3 (patatin like domain 3, 1-acylglycerol-3-phosphate O-acyltransferase)
- CES1 (carboxylesterase 1)
- SLC27A1 (solute carrier family 27 member 1)
- PLB1 (phospholipase B1)
- DGAT2 (diacylglycerol O-acyltransferase 2)
- PNLIPRP2 (pancreatic lipase related protein 2 (gene/pseudogene))
- APOA1 (apolipoprotein A1)
- CPT2 (carnitine palmitoyltransferase 2)
- LIPG (lipase G, endothelial type)
- MTTP (microsomal triglyceride transfer protein)
- LIPA (lipase A, lysosomal acid type)
- MOGAT2 (monoacylglycerol O-acyltransferase 2)
- LIPE (lipase E, hormone sensitive type)
- CETP (cholesteryl ester transfer protein)
- P4HB (prolyl 4-hydroxylase subunit beta)
- DGAT1 (diacylglycerol O-acyltransferase 1)
- APOB (apolipoprotein B)
- CPT1A (carnitine palmitoyltransferase 1A)
- APOA5 (apolipoprotein A5)
- LPL (lipoprotein lipase)
- CEL (carboxyl ester lipase)
- LIPF (lipase F, gastric type)
- APOE (apolipoprotein E)
- CD36 (CD36 molecule (CD36 blood group))
- MOGAT1 (monoacylglycerol O-acyltransferase 1)
- APOC3 (apolipoprotein C3)
